Gene list: MP_ENLARGED_CECUM
Species: Mus musculus
Database: MSigDB 2026.2.Mm, Mammalian Phenotype Ontology
Description: increased size of the large sac at the ileum and large intestine junction
Exact source: MP:0009476

Members (47):
- 6820408C15Rik (RIKEN cDNA 6820408C15 gene)
- Ap2s1 (adaptor-related protein complex 2, sigma 1 subunit)
- C1qtnf1 (C1q and tumor necrosis factor related protein 1)
- Camkv (CaM kinase-like vesicle-associated)
- Casp2 (caspase 2)
- Chsy1 (chondroitin sulfate synthase 1)
- Cnr2 (cannabinoid receptor 2)
- Ctrc (chymotrypsin C)
- Eppin (epididymal peptidase inhibitor)
- Fnip1 (folliculin interacting protein 1)
- Gopc (golgi associated PDZ and coiled-coil motif containing)
- Got2 (glutamatic-oxaloacetic transaminase 2, mitochondrial)
- Gper1 (G protein-coupled estrogen receptor 1)
- Gucy1b1 (guanylate cyclase 1, soluble, beta 1)
- Ica1 (islet cell autoantigen 1)
- Ica1l (islet cell autoantigen 1-like)
- Irag1 (inositol 1,4,5-triphosphate receptor associated 1)
- Kbtbd12 (kelch repeat and BTB (POZ) domain containing 12)
- Kcnn4 (potassium intermediate/small conductance calcium-activated channel, subfamily N, member 4)
- Kit (Kit proto-oncogene receptor tyrosine kinase)
- Klrb1 (killer cell lectin-like receptor subfamily B member 1)
- Mgst2 (microsomal glutathione S-transferase 2)
- Mllt10 (myeloid/lymphoid or mixed-lineage leukemia; translocated to, 10)
- Myoz1 (myozenin 1)
- Nup35 (nucleoporin 35)
- Or1e1c (olfactory receptor family 1 subfamily E member 1C)
- Or1e32 (olfactory receptor family 1 subfamily E member 32)
- Pan3 (PAN3 poly(A) specific ribonuclease subunit)
- Prox2 (prospero homeobox 2)
- Ptgs1 (prostaglandin-endoperoxide synthase 1)
- Scmh1 (Scm polycomb group homolog 1)
- Sema6c (sema domain, transmembrane domain (TM), and cytoplasmic domain, (semaphorin) 6C)
- Six1 (sine oculis-related homeobox 1)
- Slc22a4 (solute carrier family 22 (organic cation transporter), member 4)
- Slc29a3 (solute carrier family 29 (nucleoside transporters), member 3)
- Slc49a4 (solute carrier family 49 member 4)
- Srrm1 (serine/arginine repetitive matrix 1)
- Tbl1xr1 (Tbl1x/y related 1)
- Thg1l (tRNA-histidine guanylyltransferase 1-like (S. cerevisiae))
- Tlr4 (toll-like receptor 4)
- Tmcc2 (transmembrane and coiled-coil domains 2)
- Tmem248 (transmembrane protein 248)
- Ubac2 (ubiquitin associated domain containing 2)
- Uqcrh (ubiquinol-cytochrome c reductase hinge protein)
- Vipr1 (vasoactive intestinal peptide receptor 1)
- Wrnip1 (Werner helicase interacting protein 1)
- Zfp61 (zinc finger protein 61)
